Organism: Bos taurus
Source: Gene Ontology annotations
Aspect: biological process
Evidence codes: IBA biological aspect of ancestor

Genes annotated directly: involved in, IBA (13):
- ATG9A (autophagy related 9A)
- ATG13 (autophagy related 13)
- ATG12 (autophagy related 12)
- ATG9B (autophagy related 9B)
- ATG4A (autophagy related 4A cysteine peptidase)
- SNX30 (sorting nexin family member 30)
- ATG5 (autophagy related 5)
- ULK3 (unc-51 like kinase 3)
- ATG2A (autophagy related 2A)
- ATG4D (autophagy related 4D cysteine peptidase)
- ATG4B (autophagy related 4B cysteine peptidase)
- ATG7 (autophagy related 7)
- RB1CC1 (RB1 inducible coiled-coil 1)

GO term: piecemeal microautophagy of the nucleus
Degradation of a cell nucleus by microautophagy.
Identifier: GO:0034727
Synonyms: PMN
Parent terms: is a microautophagy; is a nucleophagy
